# spermatogenic failure 54

Organism: Rattus norvegicus
Source: Rat Genome Database disease ontology annotations
Evidence codes: ISO sequence orthology

A spermatogenic failure characterized by male infertility due to oligoteratoasthenozoospermia, with markedly reduced sperm counts and severely reduced or absent sperm motility that has material basis in homozygous or compound heterozygous mutation in the CATIP gene on chromosome 2q35.

Genes annotated directly (1):
- Catip (ciliogenesis associated TTC17 interacting protein): ISO from OMIM

Identifier: DOID:0112335
Synonyms: SPGF54
Parent terms: is a autosomal recessive disease; is a spermatogenic failure
